Organism: Homo sapiens
Source: Harmonizome dataset DISEASES Curated Gene-Disease Association Evidence Scores
Set type: disease
Association: gene-disease associations by integrating evidence from manual literature curation
Measurement: association by literature curation

Genes (18):
BRCA2, BRIP1, CENPS, ERCC4, FANCA, FANCB, FANCC, FANCD2, FANCE, FANCF, FANCG, FANCI, FANCL, FANCM, PALB2, RAD51C, SLX4, STRA13

Gene list: fanconi's anemia
A congenital hypoplastic anemia characterized by progressive pancytopenia with bone marrow failure, variable congenital malformations and predisposition to develop hematological or solid tumors. It is a result of a genetic defect in a cluster of proteins responsible for DNA repair. (Human Disease Ontology, DOID_13636)
